# ubiquitin-dependent protein catabolic process

Organism: Xenopus laevis
Source: Gene Ontology annotations
Aspect: biological process
Evidence codes: IDA direct assay; IEA electronic annotation; IMP mutant phenotype; ISS sequence or structural similarity

The chemical reactions and pathways resulting in the breakdown of a protein or peptide by hydrolysis of its peptide bonds, initiated by the covalent attachment of a ubiquitin group, or multiple ubiquitin groups, to the protein.

Genes annotated directly (8):
- syvn1.S (synoviolin 1 S homeolog): acts upstream of or within, ISS PMID:21911472
- rnf138.S (ring finger protein 138 S homeolog): acts upstream of or within, IMP PMID:16714285
- siah2.L (siah E3 ubiquitin protein ligase 2 L homeolog): acts upstream of or within, IEA; ISS
- smurf1.L (SMAD specific E3 ubiquitin protein ligase 1 L homeolog): acts upstream of or within, IEA; ISS
- rnf146.S (ring finger protein 146 S homeolog): acts upstream of or within, ISS; IEA
- smurf2.S (SMAD specific E3 ubiquitin protein ligase 2 S homeolog): acts upstream of or within, IEA; ISS
- syvn1.L (synoviolin 1 L homeolog): acts upstream of or within, ISS PMID:21911472
- rlim.S (ring finger protein, LIM domain interacting S homeolog): acts upstream of or within, IDA PMID:12874135; ISS

Genes annotated directly: acts upstream of or within, ISS (18):
ppp1r11.L ube2c.L bag6.S dtl.S rnf8.L chfr.L rlim.L uhrf1.S rnf126.S hace1.L bag6.L rnf126.L klhl25.L znrf3.S dtl.L psmc2.L rnf168.L rnf8.S

Genes annotated directly: acts upstream of or within, IEA (86):
- nploc4.S (NPL4 homolog, ubiquitin recognition factor S homeolog)
- psma7.L (proteasome subunit alpha 7 L homeolog)
- cul4b.S (cullin 4B S homeolog)
- psma6.L (proteasome subunit alpha 6 L homeolog)
- siah3.S (siah E3 ubiquitin protein ligase family member 3 S homeolog)
- nploc4.L (NPL4 homolog, ubiquitin recognition factor L homeolog)
- rnf5.S (ring finger protein 5 S homeolog)
- skp2.L (S-phase kinase-associated protein 2, E3 ubiquitin protein ligase L homeolog)
- uchl1.L (ubiquitin C-terminal hydrolase L1 L homeolog)
- cul4a.S (cullin 4A S homeolog)
- skp1.S (S-phase kinase-associated protein 1 S homeolog)
- ube3a.S (ubiquitin protein ligase E3A (human papilloma virus E6-associated protein, Angelman syndrome) S homeolog)
- spsb3.L (splA/ryanodine receptor domain and SOCS box containing 3 L homeolog)
- ube4a.S (ubiquitination factor E4A S homeolog)
- psma5.L (proteasome subunit alpha 5 L homeolog)
- siah1.S (siah E3 ubiquitin protein ligase 1 S homeolog)
- spsb3.S (splA/ryanodine receptor domain and SOCS box containing 3 S homeolog)
- smurf1.S (SMAD specific E3 ubiquitin protein ligase 1 S homeolog)
- nedd4l.S (NEDD4 like E3 ubiquitin protein ligase S homeolog)
- cul3.L (cullin 3 L homeolog)
- uchl3.L (ubiquitin C-terminal hydrolase L3 L homeolog)
- wwp1.S (WW domain containing E3 ubiquitin protein ligase 1 S homeolog)
- psma4.S (proteasome subunit alpha 4 S homeolog)
- hectd1.L (HECT domain containing E3 ubiquitin protein ligase 1 L homeolog)
- cul1.S (cullin 1 S homeolog)
- usp38.S (ubiquitin specific peptidase 38 S homeolog)
- ube3a.L (ubiquitin protein ligase E3A (human papilloma virus E6-associated protein, Angelman syndrome) L homeolog)
- usp38.L (ubiquitin specific peptidase 38 L homeolog)
- rnf11.L (ring finger protein 11 L homeolog)
- uchl1.S (ubiquitin C-terminal hydrolase L1 S homeolog)
- spsb4.S (splA/ryanodine receptor domain and SOCS box containing 4 S homeolog)
- itch.S (itchy E3 ubiquitin protein ligase S homeolog)
- rnf5.L (ring finger protein 5 L homeolog)
- uchl3.S (ubiquitin C-terminal hydrolase L3 S homeolog)
- psma6.S (proteasome subunit alpha 6 S homeolog)
- cul2.S (cullin 2 S homeolog)
- psma3.L (proteasome subunit alpha 3 L homeolog)
- hectd1.S (HECT domain containing E3 ubiquitin protein ligase 1 S homeolog)
- rnf185.L (ring finger protein 185 L homeolog)
- psma7.S (proteasome subunit alpha 7 S homeolog)
- cul4a.L (cullin 4A L homeolog)
- nedd4.L (NEDD4 E3 ubiquitin protein ligase L homeolog)
- spsb1.S (splA/ryanodine receptor domain and SOCS box containing 1 S homeolog)
- cul2.L (cullin 2 L homeolog)
- skp1.L (S-phase kinase-associated protein 1 L homeolog)
- wwp2.L (WW domain containing E3 ubiquitin protein ligase 2 L homeolog)
- uchl5.S (ubiquitin C-terminal hydrolase L5 S homeolog)
- rnf146.L (ring finger protein 146 L homeolog)
- eloc.S (elongin C S homeolog)
- smurf2.L (SMAD specific E3 ubiquitin protein ligase 2 L homeolog)
- rbbp6.L (RB binding protein 6, ubiquitin ligase L homeolog)
- ufd1.S (ubiquitin recognition factor in ER associated degradation 1 S homeolog)
- psma4.L (proteasome subunit alpha 4 L homeolog)
- wwp2.S (WW domain containing E3 ubiquitin protein ligase 2 S homeolog)
- psma3.S (proteasome subunit alpha 3 S homeolog)
- cul5.S (cullin 5 S homeolog)
- siah3.L (siah E3 ubiquitin protein ligase family member 3 L homeolog)
- cul1.L (cullin 1 L homeolog)
- ube4b.L (ubiquitination factor E4B L homeolog)
- bap1.S (BRCA1 associated deubiquitinase 1 S homeolog)
- psma5.S (proteasome subunit alpha 5 S homeolog)
- cul5.L (cullin 5 L homeolog)
- uchl5.L (ubiquitin C-terminal hydrolase L5 L homeolog)
- fbxo45.L (F-box protein 45 L homeolog)
- spsb4.L (splA/ryanodine receptor domain and SOCS box containing 4 L homeolog)
- bap1.L (BRCA1 associated deubiquitinase 1 L homeolog)
- cacul1.L (CDK2-associated, cullin domain 1 L homeolog)
- cul9.L (cullin 9 L homeolog)
- cul3.S (cullin 3 S homeolog)
- ube4a.L (ubiquitination factor E4A L homeolog)
- psma1.L (proteasome subunit alpha 1 L homeolog)
- cacul1.S (CDK2-associated, cullin domain 1 S homeolog)
- trip12.S (thyroid hormone receptor interactor 12 S homeolog)
- spsb1.L (splA/ryanodine receptor domain and SOCS box containing 1 L homeolog)
- rnf11.S (ring finger protein 11 S homeolog)
- nedd4.S (NEDD4 E3 ubiquitin protein ligase S homeolog)
- nedd4l.L (NEDD4 like E3 ubiquitin protein ligase L homeolog)
- psma1.S (proteasome subunit alpha 1 S homeolog)
- trpc4ap.L (transient receptor potential cation channel, subfamily C, member 4 associated protein L homeolog)
- trip12.L (thyroid hormone receptor interactor 12 L homeolog)
- itch.L (itchy E3 ubiquitin protein ligase L homeolog)
- psma2.L (proteasome subunit alpha 2 L homeolog)
- ufd1.L (ubiquitin recognition factor in ER associated degradation 1 L homeolog)
- rnf185.S (ring finger protein 185 S homeolog)
- fbxo45.S (F-box protein 45 S homeolog)
- wwp1.L (WW domain containing E3 ubiquitin protein ligase 1 L homeolog)

Further genes annotated to more specific terms (69):
anapc10.L, anapc10.S, anapc11.L, anapc15.L, anapc16.L, anapc4.L, appbp2.L, appbp2.S, ccnf.L, cdc26.L, dcaf12.L, dcaf12.S, ddb1.S, fbxl15.L, fbxl17.L, fbxl18.L, fbxl20.L, fbxl20.S, fbxl5.L, fbxl7.S, fbxo31.L, fbxo31.S, fbxo38.L, fbxo4.L, fbxo9.L,
fbxo9.S, fbxw7.L, fbxw7.S, fem1b.L, fem1b.S, fem1c.L, klhdc2.L, klhl20.L, klhl20.S, lrrc58.S, ltn1.L, mad2l2.S, maea.L, maea.S, nemf.L, plaa.S, psmb3.L, psmb3.S, psmc5.S, psmf1.L, rad23b.L, rad23b.S, rbx1.L, rbx1.S, rmnd5a.L,
rmnd5a.S, rnf10.S, rnf7.L, spop.L, spop.S, spopl.L, spopl.S, tnfaip1.L, ubap1.L, ubap1.S, ube2s.L, ube2s.S, ubr1.L, ubr2.S, usp14.L, usp14.S, vcp.S, XB5919442.L, znrf1.S

Identifier: GO:0006511
Synonyms: ubiquitin-dependent protein breakdown; ubiquitin-dependent protein catabolism; ubiquitin-dependent protein degradation; ubiquitin-dependent proteolysis
Parent terms: is a modification-dependent protein catabolic process
Child terms with annotated genes: proteasome-mediated ubiquitin-dependent protein catabolic process (77); ubiquitin-dependent protein catabolic process via the multivesicular body sorting pathway (3)
